Organism: Candida albicans SC5314
Source: Candida Genome Database phenotype annotations

Genes whose perturbation gives this phenotype (3):
- PNC1 (nicotinamidase): null, homozygous diploid, classical genetics, MMS at 0.0001¿0.01% PMID:33155404
- RFX1 (Rfx1p): null, homozygous diploid, classical genetics PMID:38183361
- RFX2 (Rfx2p): null, homozygous diploid, classical genetics PMID:19252121

Phenotype: resistance to chemicals: normal (methyl methanesulfonate)
Parent terms: is a resistance to chemicals: normal
